reductive iron assimilation
Escherichia coli K-12, Gene Ontology annotations

A process in which iron is solubilized by reduction from Fe3+ to Fe2+ via a cell surface reductase and subsequent transport of the iron across the membrane by iron uptake proteins.

Identifier: GO:0033215
Synonyms: iron assimilation by reduction and transport
Parent terms: is a iron ion import across plasma membrane
Aspect: biological process
Evidence codes: IDA direct assay; IMP mutant phenotype

Genes annotated directly (1):
- fhuF (ferric-siderophore reductase FhuF): acts upstream of or within, IDA PMID:14756576; IMP PMID:9990318
